Testicular germ cell tumor
Homo sapiens, Harmonizome dataset GWAS Catalog SNP-Phenotype Associations

Link: https://www.ebi.ac.uk/gwas/search?query=Testicular germ cell tumor
Set type: phenotype
Association: gene-phenotype associations by manual GWAS curation
Measurement: genetic association by data aggregation from genome-wide association and other genetic association studies

Genes (15):
KITLG, DMRT1, BAK1, ATF7IP, LOC101927688, RFWD3, CENPE, MCM3AP, MAD1L1, HPGDS, UCK2, PITX1, SLC25A44, PRDM14, LIPG
